GO term: negative regulation of skeletal muscle tissue regeneration
Species: Rattus norvegicus
Database: Gene Ontology annotations
Description: Any process that stops, prevents, or reduces the frequency, rate or extent of skeletal muscle regeneration.
Identifier: GO:0043417
Synonyms: down regulation of skeletal muscle regeneration; down-regulation of skeletal muscle regeneration; downregulation of skeletal muscle regeneration
Parent terms: is a regulation of skeletal muscle tissue regeneration; is a negative regulation of developmental growth; is a negative regulation of wound healing
Regulates: negatively regulates skeletal muscle tissue regeneration
Aspect: biological process
Evidence codes: IEA electronic annotation; ISO sequence orthology

Genes annotated directly (2):
- Myoz1 (myozenin 1): involved in, IEA; ISO
- Abhd17a (abhydrolase domain containing 17A, depalmitoylase): involved in, IEA; ISO
